Organism: Mus musculus
Source: MSigDB 2026.2.Mm, Mammalian Phenotype Ontology

Members (95):
2500002B13Rik 3425401B19Rik Aars1 Abcc9 Actc1dt Aifm1 Akap12 Ank2 Apln Aplnr Aqp1 Asph Ate1 Atpaf1 Bag3 Bag5 Bcl2l13 Cacna1c Cacna1d Calm1 Calm2 Cap2 Casq2 Cdk5rap1 Crhr2
Csrp3 D830005E20Rik Des Dmd Dmpk Dnm1l Eif4ebp1 Epo Epor Erp44 Esrrg Fkbp1b Gja1 Glrx3 Gnao1 Hcn1 Hcn3 Hprt1 Hrc Il6st Kcne1 Kcne4 Kcne5 Kcnip2 Kcnj3
Kcnj8 Kras Lamp2 Lep Maoa Micu2 Mir214 Mmp9 Mrgprd mt-Co1 Mybpc3 Myh10 Myh6 Myl2 Mylk3 Nkx2-5 Nos3 Obscn Pax3 Pla2g5 Plce1 Pln Pnpla2 Ppara Rbm20
Rem1 Ryr2 Scn1a Scn3b Scn5a Sphk1 Srsf10 Synm Timp4 Tmem11 Tnnc1 Tnni3k Tnnt2 Trpm2 Ttn Txndc5 Vdr Xirp1 Xirp2 Zfpm2

Gene set: MP_ABNORMAL_MYOCARDIAL_FIBER_PHYSIOLOGY
anomaly in the function of the terminally differentiated, non-proliferative, multinucleated muscle cells of the heart
Exact source: MP:0004215
